# palmitoyltransferase activity

Organism: Schizosaccharomyces pombe
Source: Gene Ontology annotations
Aspect: molecular function
Evidence codes: IEA electronic annotation

Catalysis of the transfer of a palmitoyl (CH3-[CH2]14-CO-) group to an acceptor molecule.

Genes annotated directly: enables, IEA (5):
pfa5, swf1, akr1, pfa3, erf2

Further genes annotated to more specific terms (2):
lcb1, lcb2

Identifier: GO:0016409
Parent terms: is a acyltransferase activity, transferring groups other than amino-acyl groups
Child terms with annotated genes: C-palmitoyltransferase activity (2); protein-cysteine S-palmitoyltransferase activity (5)
